Organism: Homo sapiens
Source: Harmonizome dataset TargetScan Predicted Conserved microRNA Targets
Set type: microRNA
Association: target gene-microRNA associations predicted using conserved miRNA seed sequences
Measurement: association by computational motif search

Genes (664):
KCNJ13, NAA15, TMED9, COP1, FBLN5, TGOLN2, JPH2, SORCS1, LEPROTL1, LPGAT1, TMEM161B, SLC18B1, CTBP1, RFX7, RNF115, GPR85, SLC8A1, HMGN3, ZFAND3, BAZ2A, RALGAPB, ATP8A1, FAM110D, WDR86, MED19,
HSD17B8, MOBP, PGF, SDAD1, HDLBP, EGFLAM, DMXL2, RCSD1, PLD2, QKI, SYS1, AFMID, UBE2R2, C3orf18, FAM20B, SEC24C, IPO11, RAPGEFL1, TMEM225, DOCK8, KCNH8, TMEM248, BNIP5, SOX8, NEO1,
TPP1, LSM12, MB21D2, ATP2A3, CPEB1, DMWD, USP24, CSF1, MEAF6, LHX6, FNDC5, DCAF10, FBXO32, MTM1, ZNF395, PAN2, SLC25A25, KIF7, RAB6A, SEMA3D, HNRNPA3, ASB16, KANSL3, DHRS4L2, DHRS4L1,
DHRS4, DOCK5, EDF1, PRICKLE2, EML3, SMIM12, GFRA1, UBAP2L, FGF14, IP6K2, LINGO4, SHFL, CLASP1, F8, ABLIM3, ZNF641, RBP3, MEF2C, DISP2, INTS2, MLLT10, PTER, PANK1, LRRC10, RAB14,
TMEM33, TMIE, ARHGEF3, TFAP2C, TBC1D10B, GALNT7, BCL2L11, ZNF710, CYBRD1, KRTAP10-4, TENT2, DRP2, HAPSTR1, MITF, THRAP3, SCNM1, NFATC4, TXLNA, PCLO, ACLY, CRKL, CHMP6, PML, SENP2, PPP2CB,
TANC2, TNFAIP8L2-SCNM1, PAX7, CRY2, NHERF2, CTNNB1, SALL1, PRR15L, CPSF4, CHURC1, CPA4, PLA2G3, AMER1, BCL9L, SPPL3, SLC6A6, DOCK9, CD276, ATP2C1, IRS2, CBL, TMEM135, VRK3, C9orf78, YWHAZ,
DBNDD2, USP46, KYAT3, CHAC1, ING4, VTI1A, POU2F1, PPP1R3F, COLQ, PARD6B, REEP2, MFSD6, TAF15, FAM135B, NUFIP2, APOBEC2, UBE2B, BCAP29, MAP2, NTN1, DESI1, HDGF, ARPC5L, ZNF212, PIM1,
NOS1, LY6E, LDOC1, LTF, AAR2, NSUN4, ZBTB20, VASH1, EPG5, PHF6, CD247, NBR1, RIMS3, FAM133B, RAB15, ASXL1, KPNA3, LRRC59, CCN4, HPSE2, SLC23A2, UBOX5, TRPS1, ARID3B, VASN,
C5orf63, ARVCF, TMEM229B, ZSWIM5, SARM1, PPP2R1A, RAB24, RRP7A, GOSR2, YAF2, LRP2, MFN2, INCENP, CAMSAP3, PPME1, CCDC149, HNRNPU, NAA50, MARCHF6, SPIRE1, PRKAR1A, BRPF3, CCDC190, RPS6KA3, PPTC7,
ERRFI1, PSMF1, TMEM150A, GFI1B, NRIP1, FOXP2, TOMM22, BTAF1, BCL11A, GSK3B, PARP16, KRTAP4-4, ANKRD6, PFKFB4, LURAP1, ATP2A2, CLDN6, GALNT18, CELF1, MAPRE1, PIK3AP1, PPDPFL, LMOD1, USP20, ZNF687,
TRIM44, MTPN, FAT4, TNPO1, PSIP1, SLA2, MICU1, RAB4B, SRGAP3, CNOT2, CD163, RASSF5, RUBCN, NDC1, KIF21B, KLHDC3, CD320, PAPPA, SLC24A4, PPP6C, MIPOL1, SRD5A2, MCAT, JAKMIP2, MAP6D1,
TRIP10, SLIT1, PDRG1, NBL1, SNX11, MICOS10-NBL1, LRRC38, SMARCC1, GPR6, SPTBN2, GRAMD2B, NIPSNAP1, RHOBTB2, LRP1B, FAM53C, LINC01600, CHRD, TNFAIP8, ART1, BMP8B, MMP24, PHLDA3, RNF8, ARHGAP10, KCNJ14,
RAB5B, GRIN1, EZH1, PNPLA6, MAPK1IP1L, PCDH1, ZDHHC18, MINK1, CDH11, SORL1, PTGS2, NOTCH2, ARHGAP26, GCC2, ITGB8, DEK, RAB34, CDKN1C, PDLIM2, REPIN1, NUAK1, GPR161, CADM1, PLAGL2, DCAF1,
ARIH2, ZNF609, CACNA1I, RGMA, SNTB2, IGDCC3, GOLPH3L, KLK10, TLE3, KMT5A, NEMP1, TWF1, SNCA, SLC12A9, GATAD2B, FGD6, VAV2, SPCS2, CLEC2L, NECTIN1, SRSF1, RBM38, RAVER1, HDGFL1, DIAPH1,
AHCYL1, UGGT1, NCKIPSD, TNK2, PPP1R12A, DAGLA, ACOX1, FGFR1, KCNK3, ACAP3, NDRG3, AKAP12, SRPRB, TRA2B, SULF1, PARD6G, SCN1A, PROSER1, RETREG2, HIF1AN, KCNC2, HMGA1, ARL2, MYO18A, DGKZ,
TGIF2, GRB10, STRN, CARNS1, CTSB, APH1A, PRR14L, IRS1, POLR2F, PELI3, HMG20A, CRACR2B, PPARGC1A, FKBP5, ADORA2A, TXLNG, NMT1, GDNF, KIFC3, SLC25A4, PLPP3, TLK1, EXOC3L2, BCDIN3D, CHRM1,
CDCA7L, BAHD1, GPN1, NOMO3, NOMO2, NCKAP5L, MAP4, LIMK2, CAPRIN1, NOMO1, ZIC1, RAB35, UBE2O, DOLPP1, CDK6, CEP170B, CLDN2, UBALD1, SHISA6, CTF1, POU4F2, PLEKHG3, CDK3, FOXO4, CAPN5,
PIP4K2B, MECOM, BACE1, ELAPOR2, POU4F1, PAFAH1B2, SCN2A, ARL8A, UGGT2, WDR83OS, LIPG, STAT2, SMG5, SCN3A, UBE4A, WDR33, GRK3, ZBTB39, GRK2, ESRRG, STAG2, ZNF217, ESRRA, EFCC1, EHD2,
SCARB1, NLE1, CTNNBIP1, DCLK1, RAB43, DCAF5, FBXO44, TAX1BP3, PAX8, TMEM53, NHSL3, RC3H1, MSRB1, ATP2B4, MAST4, KLC2, TLE4, VSTM4, VANGL2, OPRK1, E2F2, IGSF9B, CPEB4, MDGA1, SPATS2L,
CD109, PKD1, ATG14, PICK1, CAMTA1, LRP8, PTPRD, DLL1, TUBA8, USB1, PURB, PTCH2, MTMR3, MTFR1, WDTC1, MARK2, IQSEC2, KPNA1, PIANP, RAP2B, TIMP2, BMP2, TRARG1, SYNC, NGFR,
SMYD5, TFDP2, HSPA12A, HS2ST1, WDR82, CHPF, NLGN1, ZFHX3, IHH, BCL2L2, PHLPP2, SHOC2, NSD1, DUSP8, SLC12A4, KMT2D, TMEM97, CCNT2, YWHAH-AS1, SACK1A, FOSB, GANC, PPIP5K1, FIGN, STXBP4,
NRARP, LARP1, RTN2, NECTIN4, ATP8B2, ASXL2, ERCC6L2, GNAI2, SLAIN2, DUSP15, NECTIN2, SNX30, CHD2, SLC4A4, ISY1-RAB43, LRATD2, GLG1, JDP2, LUZP1, AKAP13, ZNF512B, DIO3, DPYSL5, CREBL2, SERINC5,
CACNB1, ANKRD40, UBE2H, PCDH7, TNFAIP3, KIAA0930, GIGYF2, AP1S3, SAMD4A, AAK1, CHD3, AGAP2, THAP3, SV2B, SCN5A, PHF21A, CREB1, ZBTB44, PHC2, CDS2, IL17RD, ATRX, PPM1A, GPD1, BMP8A,
PLEKHM1, ARHGEF12, TRAM2, CALU, ITCH, TBC1D24, NPTXR, EEIG1, ARHGAP31, POLR3A, KIF1B, DLGAP2, SEMA6A, CIPC, EXOC5, CPD, SUSD6, KPNA4, SOX12, STX6, SRRM4, ERLIN2, NXPH3, CALN1, RTL6,
TATDN2, HNRNPUL2, LRATD1, PRDM16, TBL1XR1, RIMBP2, STIMATE, CD47, TAOK1, BCL11B, KLHDC10, CDC42SE1, RIMS4, KIAA1671, RUNX1, KCNJ10, NDOR1, ZNF445, CREBZF, AGO1, PTGR3, PEG10, SEPSECS, FIGNL2, ADGRL1,
CAMK2D, LRRC8C, RUNX1T1, VAPB, CBX5, PCGF3, UHMK1, NFATC3, ZBTB41, TTC7A, RAPGEF1, UBN2, SGCD, VPS53, TET3, HTR2C, ERC1, SYT2, SLC30A8, KSR2, ABI2, BNC2, CTDSP2, RNF44, TRAF3,
XYLT1, BMF, IPO9, ANKRD52, ZNF618, LZTS1, INKA2, CBFA2T2, CHST3, FMNL3, TSPAN9, SEMA5A, UTP25, KREMEN1

Gene list: hsa-miR-3619-5p
Link: http://www.targetscan.org/cgi-bin/targetscan/vert_70/targetscan.cgi?mirg=hsa-miR-3619-5p
